Organism: Homo sapiens
Source: Harmonizome dataset Reactome Pathways 2024
Set type: pathway
Association: protein-pathway associations from curated pathways
Measurement: association by literature curation

Genes (21):
ALPI, AMY1A, AMY2A, AMY2B, CEL, CHIA, CHIT1, CLPS, GUCA2A, GUCA2B, GUCY2C, LCT, LIPF, MGAM, PIR, PNLIP, PNLIPRP1, PNLIPRP2, PNLIPRP3, SI, TREH

Gene list: Digestion
The whole of the physical, chemical, and biochemical processes carried out by multicellular organisms to break down ingested nutrients into components that may be easily absorbed and directed into metabolism. (Gene Ontology, GO_0007586)
Link: https://reactome.org/PathwayBrowser/#/R-HSA-8935690
